# triglyceride homeostasis

Organism: Saccharomyces cerevisiae S288C
Source: Gene Ontology annotations
Aspect: biological process
Evidence codes: IMP mutant phenotype

Any process involved in the maintenance of an internal steady state of triglyceride within an organism or cell.

Genes annotated directly (1):
- PHM8 (bifunctional nucleotidase/lysophosphatidic acid phosphatase): involved in, IMP PMID:26979516

Further genes annotated to more specific terms (2):
- DGA1 (diacylglycerol O-acyltransferase)
- LOA1 (lysophosphatidic acid acyltransferase LOA1)

Identifier: GO:0070328
Synonyms: triacylglycerol homeostasis
Parent terms: is a acylglycerol homeostasis
Child terms with annotated genes: intracellular triglyceride homeostasis (2)
